# ZNF699 (zinc finger protein 699)

Organism: Homo sapiens
Source: ChEA3 tissue library, osteoblast
Content: genes co-expressed with the factor in samples of this tissue

Co-expressed genes (300):
RAB3GAP2, PPP3CC, DYRK2, SHOC2, ITPR2, MICU3, KCTD20, CCSER2, TSNAX-DISC1, MFAP3L, UBR3, TRAF6, TANGO6, LRP6, AKAP9, RPS6KC1, SEC31A, ARFGEF2, FAT1, DORIP1, ASCC3, AFF4, HEATR5B, EVI5, PARG,
AP4E1, SKIC3, ZNF69, ATP7B, ARHGAP24, ALS2, WDR44, CPEB4, CHM, AAK1, FNDC3B, BLZF2P, CLASP2, PHTF2, CNST, GFPT1, ITGAV, FNIP2, OPA1, CCDC186, TMTC3, ATP8B1, ARHGAP31, KLHL28, MYO1B,
SNX25, MYO5A, DHX29, COPB1, DGKH, TMEM181, NACC2, SGPP1, FAM114A2, RELCH, LRP12, SLC39A9, ZNF468, LUZP1, RNF180, SYDE2, DOCK7, UNC13B, PIK3C2A, GNAQ, ATP10D, WDR7, ATXN1, SETD7, LEMD3,
DLC1, TANC1, DENND1B, OSBPL8, LGMN, ENTPD7, PRSS23, SPTLC2, ARMCX5, NMD3, PRKAB2, SEC23A, RANBP2, TNKS2, DYNC1I1, ITCH, CUL5, SORT1, SRPK2, IQGAP1, COG6, ATP13A3, SACS, HMBOX1, TAF2,
PDLIM5, PTAR1, FRMD6, DMXL2, SECISBP2L, NAA35, ANKIB1, GAPVD1, DEPTOR, LARP1B, PHF20, MAP4K5, RIT1, ARHGEF9, RSPRY1, STK38L, SLMAP, B3GNT2, TRIP12, UBR1, ZNF776, MOSPD2, CD2AP, TRAPPC10, SCFD1,
KIF5B, OSBPL9, PSME4, UACA, MXD1, XPR1, DTWD2, RP11-701H24.9, DIP2B, TRIP11, GPATCH2L, ARFGEF1, NEK7, MFAP3, PCDH10, BTBD7, CDKN2B, USP38, CTNND1, MEF2C, OSTM1, TMED7, UGGT2, PHF20L1, VCAN,
LPP, FERMT2, STAT4, ZNF221, EAF1, MYOF, CDK6, ARSB, RIC1, ATP11C, ENDOD1, AL022067.1, DDAH1, PANK3, INO80D, FHIP2A, ANO10, GSK3B, LNPEP, USP9X, NUFIP2, LMO7, SGTB, LTN1, RGS4,
VCL, TET2, MAPK6, ZNF644, PCSK7, RLIM, SPAG9, GOLGA4, LMTK2, MBNL1, RNF217, PBLD, FOCAD, AMMECR1, INHBA, PIGN, ZNF587B, MIB1, LCOR, COG5, KDM5B, PGM3, ZNF18, SLC20A2, CAMKMT,
ZNF417, EXOC8, CHD9, SH3RF1, MTMR9, SMURF1, ZNF136, TAOK1, STAM2, EDEM3, CLTC, ENAH, DIPK1A, COL4A1, WSB2, TAX1BP1, LNX2, NUAK1, WDR41, MTDH, ABHD17B, RNF141, MAN1A2, DAAM1, AP1G1,
ATP7A, MACF1, USP47, FBXO38, STRN, WASHC4, GARRE1, NTN4, SLC12A6, PRKACB, TXNRD3, COL5A2, RP11-113D6.10, ATR, STYX, SLC12A2, NCKAP1, STARD4, PPM1L, PRDM10, MORC3, MIGA1, BICD2, USP32, VCPIP1,
PRR14L, DCUN1D4, FOXN2, QTMAN, SLFN12, MYO1E, PIP4K2C, LMF1, GCNT4, PDXDC1, TMX2P1, SCYL2, DOCK1, STX12, DNAJC3, RDH11, ARFIP1, VEZT, NPTN, CDC42SE2, SORBS2, USO1, UBE2W, FAP, SHC4,
SHLD2, USP15, SLC25A46, MID2, CDYL, MSRB3, AL109923.1, RNF14, DNAJB14, EXOC5, ESYT1, SEL1L3, COP1, POSTN, GJA1, SCAMP1, TPM1, AC013264.1, CCDC81, OAT, RASAL2, CNTNAP3B, IL13RA1, LINC03124, PYGB
